GO term: [hydroxymethylglutaryl-CoA reductase (NADPH)] kinase activity
Species: Danio rerio
Database: Gene Ontology annotations
Description: Catalysis of the reaction: [3-hydroxy-3-methylglutaryl-CoA reductase (NADPH)] + ATP = [3-hydroxy-3-methylglutaryl-CoA reductase (NADPH)] phosphate + ADP.
Identifier: GO:0047322
Parent terms: is a protein serine/threonine kinase activity
Aspect: molecular function
Evidence codes: IEA electronic annotation

Genes annotated directly (2):
- prkaa1 (protein kinase, AMP-activated, alpha 1 catalytic subunit): enables, IEA
- prkaa2 (protein kinase, AMP-activated, alpha 2 catalytic subunit): enables, IEA
